Complement C5 (CO5)
Therapeutic Target Database, successful target

Gene: C5
Synonyms: C3 and PZP-like alpha-2-macroglobulin domain-containing protein 4
Class: Complement system
Function: Activation of C5 by a C5 convertase initiates the spontaneous assembly of the late complement components, C5-C9, into the membrane attack complex. C5b has a transient binding site for C6. The C5b-C6 complex is the foundation upon which the lytic complex is assembled. Derived from proteolytic degradation of complement C5, C5 anaphylatoxin is a mediator of local inflammatory process. Binding to the receptor C5AR1 induces a variety of responses including intracellular calcium release, contraction of smooth muscle, increased vascular permeability, and histamine release from mast cells and basophilic leukocytes (PubMed:8182049). C5a is also a potent chemokine which stimulates the locomotion of polymorphonuclear leukocytes and directs their migration toward sites of inflammation.

Drugs by highest clinical status
Approved: Ravulizumab (inhibitor); Zilucoplan (inhibitor); Pozelimab; Avacincaptad pegol
Phase 3: SKY59; SB12; Nomacopan; Zimura; ABP959; ALXN1720; Coversin
Phase 2: LFG-316; IFX-1 (inhibitor); NNC-0151-0000-0000; Tesidolumab
Phase 1: ARC-1905; MEDI7814 (modulator); REV-576 (inhibitor)
Discontinued in Phase 3: Pexelizumab
Discontinued in Phase 2: MP-435 (antagonist)
Preclinical: SAND-5 (inhibitor)
Terminated: CGS-32359 (inhibitor)
